Plasmodial phospholipid metabolism (PPP metab)
Therapeutic Target Database, clinical trial target



Drugs by highest clinical status
Phase 2: SAR97276 (antagonist)
Phase 1: CDRI-97/78 (modulator)
